Gene list: HL60
Species: Homo sapiens
Database: Harmonizome dataset Achilles Cell Line Gene Essentiality Profiles
Description: Human acute myeloid leukemia established from the peripheral blood of a 35-year-old woman with acute myeloid leukemia (AML FAB M2) in 1976. (BRENDA Tissue and Enzyme Source Ontology, BTO_0000738)
Set type: cell line
Association: gene-cell line associations by sensitivity of cell line to gene knockdown
Measurement: relative cell proliferation

Increased fitness (519):
LAMP2, PARP1, PDLIM5, CRP, PKD2, PPP1R12B, LYRM2, DCTN1, SLC35F2, SPATS2L, TLE1, RHOG, HOXD13, RPH3A, INHBA, CD96, CYP21A2, NCBP2, NCAN, HLA-DPA1, HBG1, ZNF461, SLC14A2, PPP6C, ST8SIA1,
CHRNB1, DNAI7, ATRX, STON1-GTF2A1L, GPX3, SCUBE3, CYP21A1P, LMO4, EPM2A, LILRA4, EIF3H, GTF2A1L, FPGT, LGSN, FRAS1, SBNO1, ABHD11, ERBB2, HDAC7, MOS, HPS6, SON, HRH2, ARL9, ARHGEF25,
NUMBL, DNAJC8, PEX3, ZNF257, C17orf75, TMF1, IGBP1, S1PR5, CD79A, CXCL11, SLU7, PPP1R12A, THRAP3, NT5C2, LALBA, DDX17, H3C7, GTSE1, PDCL3, PLXNC1, MUSK, CCL26, RNF168, KCNJ6, MMP25,
GMIP, BTG2, RGS11, SUZ12, TAP2, ADGRL2, IGF2, DDB1, TXNDC8, PDCD1, MBD3, HNRNPC, GNPNAT1, RAPH1, HSD11B2, S100A10, TRIM49, ZNF738, VAMP7, CBR1, ERCC8, PRSS36, SSX8P, COL8A1, CALML4,
TAS2R42, UBR2, DPP7, RAX2, GRHL2, ENPP2, ADIPOR2, EID2, PSMD4, TUBB4B, BCS1L, GATA6, NDUFB7, GGPS1, SECISBP2L, ZNF101, NPTXR, SLC4A7, UBL4A, RAB33A, EFCAB3, ZBTB16, SMPD1, PTPRU, ZNF230,
RBM26, SEMA3D, EGR1, TRPV5, GRB2, PPRC1, UBA2, THNSL1, CABP1, ANAPC5, IGBP1P1, UQCRC1, ELAVL2, MRPS28, GALK2, PSMB2, INTS3, MMP2, PFDN1, ZNF737, PPP2CA, CIITA, GBX2, PLXND1, PVR,
WDR44, NTRK1, LSM2, NDUFA10, ABHD14A, HSDL1, PSMA3, WNT4, NTF3, DICER1, VIM, TBX4, AUP1, MAN1A1, AK3, AKR1B1, NRP2, KCNA6, CNGB1, PAK1IP1, CHST1, GYS1, MTMR12, RHCE, ERVW-1,
RPS11, CHRNA1, UBR5, GABPB1, PIGK, PI4KAP1, UBE2H, TRIP10, GATAD1, ZNF563, DUS3L, TULP3, EFHB, FZD3, RHEB, UTP4, SLC37A2, ERCC1, GPX4, ARHGEF4, ALDH8A1, PRKACA, RAB20, PI4KA, ZNF107,
FCGR2B, ZNF84, DHX15, IL27RA, NDUFB4, NANP, GBX1, NEDD4, GLYCTK, SYT7, PPP1R10, HIF1A, ZNF320, ARF4, PRKAR2A, MMP23B, ZNF197, SYTL2, SSX1, P2RY6, SLC10A3, CLDN18, SCN2A, YWHAQ, CDH3,
LARGE1, WDR33, PSMC1, ARL1, RNF138, NCBP1, ZP3, NME7, DNM1L, ACVRL1, ADCK5, TFB2M, FBXO11, PPP1R3A, SAP30L, LOC93432, GPN3, ZNF440, CPPED1, NTAN1, PSMA4, WNT2B, KIR2DS4, ZNF781, POLE2,
NDUFA5, PHF23, ADGRE5, CUL1, ERG, BCL7C, USF2, SPHK1, SQOR, SNRPG, BAZ2B, CDK18, PMPCB, SIRPA, HSP90B1, F11R, SCD, COG2, NFKBIB, AADAC, RAB11FIP3, KCMF1, CPM, CCNT2, LUC7L2,
SBK1, RPA2, FLT3, MTA3, TRIM54, SEC24C, SAMD4B, IFNAR1, IRF9, BATF2, ST6GALNAC4, FGFR3, ATP5F1EP2, MDH1B, SDHC, TSPAN17, PREB, ARID4A, POU4F3, MFAP1, ZNF254, GTPBP4, ATXN7, DNASE2B, GPBAR1,
DUSP22, ACAT2, PTEN, CABLES1, MMP23A, RARS1, IL10RB, GGH, NHERF2, BATF, ZIM2, SCGB1A1, ATP1B1, OIP5, RGS19, CHAF1A, WWOX, SCAP, CERT1, ZNF8, PSMD7, FAM3C, P2RY8, CLEC2D, TNFSF12,
EHMT1, RYBP, KLRC3, CD47, H3-4, LRRFIP2, ZNF521, RGSL1, PPM1M, FCGBP, TUBB8, HCCS, CLDN14, MFN1, CNGA3, BTNL3, PTPN6, LGR6, CALB1, PDCD6IP, BLOC1S1, TNFSF12-TNFSF13, SERPINB8, SLC25A4, MFSD11,
HSD3BP4, POU2F2, UBE2R2, ETV1, DCX, RNF34, PDK2, ARHGAP17, EFNB2, RNF20, BLOC1S1-RDH5, VPS26A, RPS15, ALS2CL, MMP24, TCF7, GRB10, DDB2, KCNJ8, UBB, NDUFA11, PI4KAP2, LMNA, MSMO1, NDUFA8,
CLK2, DHX8, POLE, ROGDI, SRPRA, ID4, CBLB, CD109, RNF17, VPS28, MAN2B2, ARPIN-AP3S2, HTR6, TFAP2A, MAB21L2, PNPT1, PRKACG, TSG101, HGS, LSM6, FXYD1, CCND2, ZNF514, TBC1D9B, PPARGC1B,
RPL23A, GPR83, CCNI, RPS6KC1, INSRR, EIF4A1, APOBEC3G, PMF1-BGLAP, MAD1L1, TUFT1, GTF3C3, SUPV3L1, APLP1, FBN2, POLR1B, SYNRG, TLR6, LSR, NAE1, ATXN10, ADCYAP1R1, EXOSC1, RHPN1, INTS4, SPRY4,
TMPRSS11B, PTPN7, ANXA1, KHSRP, PMPCA, ZNF48, KCNJ4, TASP1, RBM47, SLC25A15, PCDH11X, CSNK1E, ZRANB1, RNF217, IL17A, SULT1C2, ORM1, SSBP4, MCM6, TRAFD1, PRPSAP1, MELTF, DR1, GLP1R, ADORA3,
ZNF22, FCGR2A, INTS4P2, PCDH15, OXSM, OC90, RPL6, GARS1, SFSWAP, SPPL2A, COPS2, IGSF8, CD46, LBP, HHEX, GK, UGP2, PSMB1, FBXW4P1, AGPS, SLC25A33, CDX4, ADCY3, USP14, NF1,
RAD9A, NACA, FOXD1, IL12RB1, GCKR, KCNH7, KIR2DL1, DDOST, EVPL, ABCC5, ZNF454, OPN1LW, APPBP2, SDS, UBR1, ZBTB45, SOD1, CITED2, BCL2L1, TEC, LENG8, ATP6V1B1, TNP1, PRDX6, KLRC2,
AHCYL2, IGF2BP1, ZNF141, PSEN2, LMNB1, AKR1C3, IFNA16, RAB34, KIFC1, PCDH11Y, PRPF19, TM9SF3, NUCB1, SLC16A4, CYC1, ZNF766, TXNRD1, TMEM14A, C5

Decreased fitness (452):
CNGA1, USP49, SENP5, PM20D1, PHLPP2, SLC5A9, C8G, MVD, RTP1, CYBA, UGT2B17, JOSD1, SEMA6A, TOM1, SLC9A8, ZNF79, LPA, RDH5, CLCA1, NDUFB6, KRT6B, CYP2B6, TMLHE, PLAGL2, ERP44,
CTSC, PTCH1, CAPN11, PADI3, PSKH2, PLA2G6, CIB4, ONECUT1, PSAP, PMS2, TRPM1, LMO1, KRT4, RBM15, EHBP1, LYPLA1, CDS1, NEIL2, KRT6A, FRMPD2, ZNF100, HSPA4, OR4D11, GABRR3, HYAL1,
GPR19, TRIM48, ECI2, EPCAM, S100B, IRAK4, BAG4, AKR7A2P1, ADK, SENP8, SRPRB, ZNF200, TMEM234, MAP7D1, PNLIPRP1, PDCL, OR8G5, NUDT7, HECW2, IKZF4, QDPR, ADAM12, MEX3C, GPR15, MFNG,
ZNF708, SSTR1, OR51V1, SPTBN4, UGT2B15, KRT6C, PCGF6, MC4R, YPEL2, VPS11, EPHA8, GUK1, KRT3, PC, NRAS, HCN1, ATP2B1, PPP1R3F, TWF1, RASSF3, ALX3, FUT8, H1-9P, IL2RB, ULBP1,
PLPP2, C14orf39, RGS1, ZNF497, LY75, F2RL1, AP3M2, ZNF208, AKR7A2, GABRB3, LOC390877, CAPN12, NID1, HOXC10, EBAG9, REEP6, ADAM23, LILRP2, RPL22, PXK, MTNR1B, GPA33, MEX3B, MAPK14, TRIM60,
DCST1, STK17A, UBTF, RAPSN, CYP2R1, PHLPP1, ZNF347, ZNF672, OSGEP, MBOAT7, CARM1, CES5A, PLAG1, PHOX2A, KRT18, GJA4, HLA-DMB, CNP, PLCB4, PLXNB1, METRN, SEMA7A, COG3, MSH2, KRTAP5-2,
MAP3K8, TDRD9, CYP26A1, NLGN1, ZNF93, AKR7A3, TP53BP1, SASH3, AK8, AP1G1, PCSK1, COL11A1, DIMT1, AKR7L, HHAT, NAPEPLD, PCDHA8, POP7, CETP, OR10R2, HADHB, NFAT5, DOP1A, LRCH4, LEP,
PABPC1, PCLO, MMP8, APOH, GALNT7, SHC4, COXFA4L2, GLRX2, LYAR, RAP2C, PCSK4, TNFRSF19, POC1B-GALNT4, SLC17A4, MOB4, HOXC8, ATP6V1E2, GABRQ, OR2G3, FAT4, SPOCK1, CTSE, PBX2, CALN1, MATR3,
MMP19, LOC100653162, TAF1A, RB1, GPM6B, PLPP4, CDKL3, FOSB, ANKRD17, SCN11A, TATDN2, TBC1D8, CPA4, KCTD7, LOC256374, COQ3, DPYS, TNS1, ACKR5, MNAT1, KRT7, PECR, PSAT1, TRIM68, ADH1A,
OGFOD1, WDR90, KRT5, EBF1, ANP32E, MMP21, AHCTF1, AFP, MAPKBP1, SORD, BPGM, NUB1, RAF1, TBC1D8B, EPB41L1, CYLD, SLC36A1, ATP10A, NGF, APOBEC3F, AOC2, BMP3, ZNF35, UHMK1, NOTCH2,
OR2L3, ROBO3, ZNF676, STX12, L3MBTL4, SGPP1, IFNA1, SPTLC1, UCHL3, SLC25A40, MPO, ZNF43, KRT75, CHUK, TMED6, ARNT, EIF2AK2, ASGR1, CDC42, POU2F3, POLL, FBXO34, HMGN1, TGFB1I1, TRIM23,
ADAMTS9, EIF4B, ZNF273, CYP2A6, UCK1, GRIK3, RGS17, OR3A2, NTRK3, DUXA, AKAP14, KLK8, HOXA13, MGAT4C, AXIN2, TMED7-TICAM2, RASGRP2, FAHD1, GFOD2, TAS2R31, LPAR2, OR1G1, PROC, CAMK1G, SLC12A8,
ZNF557, RYK, RRAGC, SPINK1, RPS6KA1, EN2, PRKG1, KYNU, AIRE, ZNF433, GPR143, TFCP2L1, HMGCS2, UBAP2, KNDC1, ZCCHC13, OR2T4, RSAD1, CEBPA, ARHGDIG, CEACAM1, RING1, HLA-C, SOCS4, ZNF32,
ZNF611, IRAG2, ANPEP, CELSR1, TGIF2, ANKRD29, DHRS4, CIC, PITRM1, GNA11, FOXR1, UROD, PEX5, GNAL, OR12D3, ADAMTS3, SLITRK4, SUCLG2, DNAH5, UBAC2, S100A6, ABLIM1, CLPB, OR52B2, BIRC5,
DHRS4L1, NAA25, CAMKV, G3BP2, NINJ1, POLR2B, CRELD1, ZNF207, TAS2R50, MAGED1, NR1H2, PLSCR1, IRF2BP2, PPP1CA, ANP32B, ENO1, COL4A2, CAP2, ARF5, DHX16, SLC6A20, HIBCH, ATP6V1D, CBFB, IL1RN,
RAB19, OSR1, NAAA, NPRL2, NELL2, PSMD5, KAT14, HMMR, METTL4, SIRT2, CD34, TMPRSS13, CCR1, KRT85, POP5, YEATS4, DHRS4L2, DCT, XBP1, KIR2DL4, H2BC11, DDAH1, SOX5, SLC19A3, RHBDL1,
PTGES3, UGT1A3, ZBTB40, NFATC2, ADPGK, PDP1, MAP4K3, RARRES1, UBXN8, TAAR6, SLC35E2B, SLC22A12, CCT5, KLF5, GPR22, PRKCSH, APOO, RCOR3, CASP8, KAT2B, CLK3, NDST3, SERPINA12, SYNCRIP, ANKFY1,
NCBP3, UBQLN1, TBC1D2B, PCDHA6, CDC14C, AOC3, ZBTB25, LPP, POMC, TRPV2, OGG1, KCNJ11, ZNF485, DBH, HSPA14, ZNF560, BCL2L2, SH3TC1, ESM1, CAPS2, TGM5, RABIF, ACLY, H4C5, PNP,
DOCK2, FGF12
